dental caries
Xenopus laevis, Alliance of Genome Resources disease annotations

A teeth hard tissue disease that is characterized by damage to a tooth that can happen when decay-causing bacteria in your mouth make acids that attack the tooth’s surface, or enamel.

Identifier: DOID:216
Synonyms: carious dentin; Dental caries extending into pulp; Dental caries of smooth surface; Dental caries pit and fissure; Dental Decay; Dental White Spot
Parent terms: is a bacterial infectious disease; is a teeth hard tissue disease; is a Tooth Demineralization
Child terms with annotated genes: root caries (2)
Evidence codes: IEA electronic annotation

Associated genes (4):
- bcor.L (BCL6 corepressor L homeolog): implicated via orthology, IEA based on BCOR (Hsa)
- bcor.S (BCL6 corepressor S homeolog): implicated via orthology, IEA based on BCOR (Hsa)
- il1b.L (interleukin 1 beta L homeolog): implicated via orthology, IEA based on IL1B (Hsa)
- il1b.S (interleukin 1 beta S homeolog): implicated via orthology, IEA based on IL1B (Hsa)

Further genes annotated to more specific terms (2):
- alb.L (albumin L homeolog)
- alb.S (albumin S homeolog)
